# NAIF1 (nuclear apoptosis inducing factor 1)

Organism: Homo sapiens
Source: ChEA3 tissue library, retina
Content: genes co-expressed with the factor in samples of this tissue

Co-expressed genes (300):
CPLANE2, RPP25L, TMEM250, KTI12, TMEM223, COMMD5, PARS2, PYCR3, FKBPL, FPGS, SMPD2, DYNC2I2, RITA1, FAM86C1P, ALKBH4, TIGD5, MRPL14, SAC3D1, LARS2, NTMT1, ACAD9, HPS6, TPRA1, CCDC71, PMPCA,
THAP4, RCC1L, SEC13, JMJD4, ZNF511, OGFOD2, GMPPB, C1orf74, PACSIN3, NPM3, SPSB2, AP5B1, BLOC1S4, ZNRD2, ZNF408, ATP5MF-PTCD1, ECHS1, REXO4, TSSC4, COA4, EXOSC4, CYREN, SNAP47, DNAJC30, MRPS16,
FAM53A, TYSND1, ZNF282, PHRF1, TUT1, INTS5, RNF216, NOL6, AKIP1, TBL2, MBLAC1, C6orf47, MGAT2, LRFN4, GPT, DDX54, TAS1R3, MRPL36, NOC4L, PUSL1, PRR7, IFRD2, LRRC14, HGH1, FASTK,
SLC52A2, TARBP2, EPHB4, MRPS24, C1orf53, CFAP157, ATAD3A, NR1H3, SLC33A2, OR7E38P, SLC26A1, SIPA1, PPP1R35, TSPAN4, WDR46, TUBGCP2, DOLK, NELFB, NDOR1, RABL6, ATRIP, PMS2P4, TSTD3P, RPUSD2, SLC34A3,
TSSK5P, THAP3, AL358852.1, MOGS, NUDT18, LIPT2, MRPL17, CENPS, BRAT1, TSPO, TTC9C, UFSP1, AGPAT2, NADK, AC004967.7, IPO4, RP11-864I4.1, CPTP, METTL13, BRMS1, TMEM243, MAIP1, TPI1P2, RNASE10, ZDHHC16,
DGKQ, STIMATE, DNAAF5, C7orf25, ZNF815P, POLD2, DNAJC14, CENPB, DBNL, SETD9, EFNA4, RP11-80H5.5, SLC39A1, STX10, GFUS, ACTG1P14, TMEM79, MAF1, ALDH18A1, BNIP1, METTL1, B3GALT6, EIF4H, RPP40, GS1-124K5.12,
ACTRT3, ZNHIT2, DHRS4, ABT1, RP11-29H23.5, RARS1, IL17RC, UROD, FADD, PIGV, MARS2, RP11-424C20.2, SLC35B2, MAP3K11, BYSL, MIPEP, TMX2P1, CYB561D2, NUDT22, PTRHD1, PPP1R14B, PARP3, SUGCT, FBXL6, TWF2,
MCIDAS, SPATA24, SCRIB, MOSPD3, TALDO1, MRPL2, SEC61B, TLCD1, CLP1, SLC25A15, ZNF696, PPP1CA, FBXW5, PLEKHF1, LZTS2, GMDS, PRELID1, XPNPEP1, RHOG, GLI4, YIF1A, UQCC5, GPX1, AC245100.1, PYM1,
FCRLB, UBE2J2, RNF25, MCU, SELENOH, RPS6KB2, ZFPL1, COPG1, FBXO4, RP3-461F17.3, SNAPC4, ZBTB17, B4GALT7, MDH2, MRPL23, PSEN2, TEAD4, NOP16, TMEM185B, RNF103-CHMP3, DNAJB12, ADCK5, SLC31A2, RAB34, HMG20B,
TMEM14C, ATP23, TRIP6, B4GALT2, RP11-717K11.2, TOE1, HYAL3, GLRX2, KIAA2013, TOR4A, GALE, RPS18P9, ARPC4, MRPS2, EIF3B, SURF4, IPPK, RP11-274B21.3, C8orf82, SYDE1, STK16, PHB2, PELO, WDR53, ZNRF2P1,
ATPSCKMT, RPS6KA4, PPP1R3G, S100A13, RUFY1, TOB2P1, MPG, KRT8P12, MAD2L1BP, NUDT8, C1orf159, HMGXB3, UQCRC1, TMUB1, MRM1, TRIM11, NUDT17, ABL1, PTDSS1, AC012358.4, SLC75A1, HSF1, IARS2, ICAM3, PAOX,
PCNX3, TNIP2, ZNF622, ELOVL1, UNC93B1, PSMB10, RRS1, PHETA1, PI4K2B, SHROOM1, GGN, MTX1, MEPCE, ATG5, LACTB2, CHAC2, SCFD2, PRR34, PSMA5, ACADS, TST, DHX37, RRP36, SCO2, D2HGDH
